Phenotype: decreased urine protein level
Species: Rattus norvegicus
Database: Rat Genome Database, Mammalian Phenotype annotations
Description: less than the normal amount of proteins in the urine
Identifier: MP:0002963
Synonyms: decreased protein excretion; reduced protein excretion
Parent terms: is a abnormal urine protein level; is a decreased protein level
Child terms with annotated genes: decreased urine microalbumin level (1); decreased urine albumin level (9)

Genes whose perturbation gives this phenotype (6):
- Mmp2 (matrix metallopeptidase 2): PMID:37643020
- Clcn6 (Cl-/H+ antiporter 6): PMID:24006081
- Ren (renin): PMID:21242461
- Plekha7 (pleckstrin homology domain containing A7): PMID:25136115
- Nr2f2 (nuclear receptor subfamily 2, group F, member 2): PMID:25687237
- Cd40 (CD40 molecule): PMID:27692815

Further genes annotated to more specific terms (9):
- Sh2b3 (SH2B adaptor protein 3)
- Kcnj16 (potassium inwardly-rectifying channel, subfamily J, member 16)
- Shc1 (SHC adaptor protein 1)
- Cd247 (Cd247 molecule)
- Add3 (adducin 3)
- Mmp9 (matrix metallopeptidase 9)
- Nox4 (NADPH oxidase 4)
- Rag1 (recombination activating 1)
- C3 (complement C3)
